spindle microtubule (GO:0005876)
Caenorhabditis elegans, WormEnrichr library GO Cellular Component GeneRIF

Set type: genes linked to the term through PubMed papers that mention both

Genes (87):
- air-1 (Aurora kinase)
- air-2 (Aurora/IPL1-related protein kinase 2)
- ani-1 (Anillin-like protein 1)
- apc-2 (Anaphase-promoting complex subunit 2)
- apr-1 (Adenomatous polyposis coli protein;Adenomatous polyposis coli protein-related protein 1)
- aspm-1 (Calponin-homology (CH) domain-containing protein)
- bmk-1 (Kinesin-like protein)
- bub-1 (Mitotic checkpoint serine/threonine-protein kinase bub-1)
- bub-3 (Mitotic checkpoint protein bub-3)
- car-1 (Protein LSM14 homolog car-1)
- cdk-1 (Cyclin-dependent kinase 1)
- ced-10 (Ras-related protein ced-10)
- chc-1 (putative clathrin heavy chain 1)
- cls-1 (Protein CLASP-1)
- cls-2 (Protein CLASP-2;TOG domain-containing protein)
- cls-3 (Protein CLASP-3)
- cul-2 (Cullin-2)
- cwn-1 (Protein Wnt-1)
- cyk-4 (Rac GTPase-activating protein 1)
- dhc-1 (Dynein heavy chain, cytoplasmic)
- dhc-3 (Dynein Heavy Chain)
- dnc-1 (Dynactin subunit 1;Dynein associated protein domain-containing protein)
- dyn-1 (Dynamin)
- eat-16 (RGS domain-containing protein;Regulator of G-protein signaling 7)
- efa-6 (Exchange factor for Arf-6)
- F47G4.4 (WD_REPEATS_REGION domain-containing protein)
- fzy-1 (WD repeat-containing protein fzy-1)
- goa-1 (Guanine nucleotide-binding protein G(o) subunit alpha)
- gpa-1 (Guanine nucleotide-binding protein alpha-1 subunit)
- gpa-16 (Guanine nucleotide-binding protein alpha-16 subunit)
- gpr-1 (G-protein regulator 1)
- gpr-2 (G-protein regulator 2)
- hcp-1 (HoloCentric chromosome binding Protein)
- hcp-2 (HoloCentric chromosome binding Protein)
- hcp-4 (HoloCentric chromosome binding Protein)
- hcp-6 (Condensin-2 complex subunit hcp-6)
- ima-2 (Importin subunit alpha-2)
- imb-1 (Importin N-terminal domain-containing protein)
- klc-2 (Kinesin light chain)
- klp-15 (Kinesin motor domain-containing protein)
- klp-16 (Kinesin motor domain-containing protein)
- klp-18 (Kinesin motor domain-containing protein)
- klp-7 (Kinesin-like protein)
- knl-1 (Outer kinetochore KNL1 complex subunit knl-1)
- let-711 (CCR4-NOT transcription complex subunit let-711)
- let-92 (Serine/threonine-protein phosphatase 2A catalytic subunit)
- let-99 (Protein let-99)
- lin-41 (Protein lin-41)
- lin-5 (Spindle apparatus protein lin-5)
- lis-1 (Lissencephaly-1 homolog)
- mbk-2 (Dual specificity tyrosine-phosphorylation-regulated kinase mbk-2)
- mdf-1 (uncharacterized protein)
- mdf-2 (HORMA domain-containing protein;Mitotic spindle assembly checkpoint protein MAD2A)
- mei-1 (Meiotic spindle formation protein mei-1)
- mei-2 (Meiotic spindle formation protein 2)
- mel-26 (Protein maternal effect lethal 26;Protein roadkill)
- msp-51 (Major sperm protein 19/31/40/45/50/51/53/59/61/65/81/113/142)
- ndc-80 (Kinetochore protein ndc-80)
- nmy-2 (Myosin-11)
- paa-1 (putative serine/threonine-protein phosphatase PP2A regulatory subunit)
- pkc-3 (Protein kinase C-like 3)
- plk-1 (Serine/threonine-protein kinase plk-1)
- ppfr-1 (Serine/threonine-protein phosphatase 4 regulatory subunit 1)
- pph-6 (Serine/threonine-protein phosphatase 6 catalytic subunit)
- rab-11.1 (Ras-related protein rab-11.1)
- rac-2 (Ras-related protein rac-2)
- rack-1 (Small ribosomal subunit protein RACK1)
- ran-1 (GTP-binding nuclear protein ran-1)
- ric-8 (Chaperone ric-8;Synembryn;Synembryn-A)
- rrf-3 (RNA-directed RNA polymerase)
- rsa-1 (Serine/threonine-protein phosphatase 2A regulatory subunit rsa-1)
- rsa-2 (Regulator of spindle assembly protein 2)
- sas-4 (Spindle assembly abnormal protein 4)
- ska-1 (SKA complex subunit 1)
- spd-1 (Protein regulator of cytokinesis 1)
- spdl-1 (Spindly-like protein spdl-1)
- src-1 (Tyrosine protein-kinase src-1)
- tac-1 (Transforming acid coiled-coil-containing protein 1)
- tba-5 (Tubulin alpha chain)
- tbg-1 (Tubulin gamma chain)
- tcc-1 (Ribosome-binding protein 1)
- tpxl-1 (TPX2 domain-containing protein)
- wrm-1 (Armadillo repeat-containing protein wrm-1)
- zen-4 (Kinesin-like protein)
- zyg-1 (putative serine/threonine-protein kinase zyg-1)
- zyg-8 (Serine/threonine-protein kinase zyg-8)
- zyg-9 (Zygote defective protein 9)
